positive regulation of translational initiation
Homo sapiens, Harmonizome dataset GO Biological Process Annotations

Any process that activates or increases the frequency, rate or extent of translational initiation. (Gene Ontology, GO_0045948)

Link: http://amigo.geneontology.org/amigo/term/GO:0045948
Set type: biological process
Association: gene-biological process associations from curated gene annotations
Measurement: association by literature curation

Genes (16):
- BOLL (boule RNA binding protein)
- CCL5 (C-C motif chemokine ligand 5)
- DAZ1 (deleted in azoospermia 1)
- DAZL (deleted in azoospermia like)
- DDX3X (DEAD-box helicase 3 X-linked)
- EIF2B5 (eukaryotic translation initiation factor 2B subunit epsilon)
- KHDRBS1 (KH RNA binding domain containing, signal transduction associated 1)
- NCK1 (NCK adaptor protein 1)
- POLR2D (RNA polymerase II subunit D)
- POLR2G (RNA polymerase II subunit G)
- PPP1R15A (protein phosphatase 1 regulatory subunit 15A)
- RPS6KB1 (ribosomal protein S6 kinase B1)
- RPS6KB2 (ribosomal protein S6 kinase B2)
- RXRA (retinoid X receptor alpha)
- TNF (tumor necrosis factor)
- UHMK1 (U2AF homology motif kinase 1)
